GO term: mesenchymal cell differentiation involved in kidney development
Species: Bos taurus
Database: Gene Ontology annotations
Description: The process in which relatively unspecialized cells acquire specialized structural and/or functional features that characterize the mesenchymal cells of the kidney as it progresses from its formation to the mature state.
Identifier: GO:0072161
Parent terms: is a mesenchymal cell differentiation; is a cell differentiation involved in kidney development; part of kidney mesenchyme development
Child terms with annotated genes: metanephric mesenchymal cell differentiation (2)
Aspect: biological process
Evidence codes: IEA electronic annotation

Genes annotated directly (1):
- SIX2 (SIX homeobox 2): involved in, IEA

Further genes annotated to more specific terms (2):
OSR1, TCF21
